PMC7790571 F3
Homo sapiens, Enrichr library PFOCR Pathways 2023

Study: PMC7790571
Set type: genes read from a pathway figure of a published paper
Resource: https://pfocr.wikipathways.org/

Genes (23):
EDAR, HAP1, LYN, RELB, MIP, TRAF3, XIAP, TRAF6, TRAF2, LTA, LAT, CYLD, NGF, NLK, CILK1, LTB, BCR, TIRAP, BLNK, TRADD, TRA, ATM, TRIM25
